cerebral palsy
Danio rerio, Alliance of Genome Resources disease annotations

A brain disease that is caused by damage to the motor control centers of the developing brain during pregnancy, during childbirth or after birth, which affects muscle movement and balance.

Identifier: DOID:1969
Synonyms: congenital cerebral palsy; CP; infantile cerebral palsy
Parent terms: is a Chronic Brain Damage
Child terms with annotated genes: spastic cerebral palsy (15); Renpenning syndrome (1)
Evidence codes: IEA electronic annotation; TAS traceable author statement

Associated genes (5):
- add1 (adducin 1 (alpha)): implicated via orthology, IEA based on hts (Dme)
- add3a (adducin 3 (gamma) a): implicated via orthology, IEA based on hts (Dme)
- add3b (adducin 3 (gamma) b): implicated via orthology, IEA based on hts (Dme)
- agap1 (ArfGAP with GTPase domain, ankyrin repeat and PH domain 1): implicated, TAS PMID:31700678
- alox5ap (arachidonate 5-lipoxygenase activating protein): implicated via orthology, IEA based on ALOX5AP (Hsa)

Further genes annotated to more specific terms (13):
- ap4s1 (adaptor related protein complex 4 subunit sigma 1)
- ap4m1 (adaptor related protein complex 4 subunit mu 1)
- hpdl (4-hydroxyphenylpyruvate dioxygenase like)
- sec31a (SEC31 homolog A, COPII coat complex component)
- ap4e1 (adaptor related protein complex 4 subunit epsilon 1)
- gad1b (glutamate decarboxylase 1b)
- gad1a (glutamate decarboxylase 1a)
- wdr45b (WD repeat domain 45B)
- kank1b (KN motif and ankyrin repeat domains 1b)
- ap4b1 (adaptor related protein complex 4 subunit beta 1)
- kank1a (KN motif and ankyrin repeat domains 1a)
- pqbp1 (polyglutamine binding protein 1)
- sec31b (SEC31 homolog B, COPII coat complex component)
